response to angiotensin
Macaca mulatta, Gene Ontology annotations

Any process that results in a change in state or activity of a cell or an organism (in terms of movement, secretion, enzyme production, gene expression, etc.) as a result of an angiotensin stimulus. Angiotensin is any of three physiologically active peptides (angiotensin II, III, or IV) processed from angiotensinogen.

Identifier: GO:1990776
Parent terms: is a response to peptide hormone
Child terms with annotated genes: cellular response to angiotensin (16)
Aspect: biological process
Evidence codes: IEA electronic annotation

Genes annotated directly (1):
- ROCK1 (Rho associated coiled-coil containing protein kinase 1): involved in, IEA

Further genes annotated to more specific terms (16):
- NFKB1 (nuclear factor kappa B subunit 1)
- AGTRAP (angiotensin II receptor associated protein)
- MAS1 (MAS1 proto-oncogene, G protein-coupled receptor)
- AGTR1 (angiotensin II receptor type 1)
- CAMK2A (calcium/calmodulin dependent protein kinase II alpha)
- SRC (SRC proto-oncogene, non-receptor tyrosine kinase)
- RELA (RELA proto-oncogene, NF-kB subunit)
- ACE (angiotensin I converting enzyme)
- ACTN2 (actinin alpha 2)
- AGT (angiotensinogen)
- PRKCD (protein kinase C delta)
- PLA2G2A (phospholipase A2 group IIA)
- AHCYL1 (adenosylhomocysteinase like 1)
- CA2 (carbonic anhydrase 2)
- AGTR2 (angiotensin II receptor type 2)
- SLC30A10 (solute carrier family 30 member 10)
